Organism: Mus musculus
Source: Alliance of Genome Resources curated wild-type expression
Aspect: anatomical structure

Genes expressed here (288):
- Ackr1: (TS21, immunohistochemistry) PMID:11444905
- Acvr1: (TS20, immunohistochemistry) PMID:29031500; (TS26, immunohistochemistry) PMID:29031500; 2 more
- Acvr1b: (TS22, RNA in situ) PMID:29031500; (TS24, RNA in situ) PMID:29031500
- Acvr2a: (TS21, RNA in situ) PMID:29031500; (TS20, immunohistochemistry) PMID:29031500; 3 more
- Adam22: (TS22, RNA in situ) PMID:21068328
- Adam23: (TS22, RNA in situ) PMID:21068328
- Adamts5: (TS23, immunohistochemistry) PMID:19250981
- Ahr: (TS23, immunohistochemistry) PMID:29031500; (TS26, immunohistochemistry) PMID:29031500
- Aldh1a1: (TS20, RNA in situ) PMID:18561907; (TS22, RNA in situ) PMID:18561907
- Aldh1a3: (TS22, RNA in situ) PMID:18561907; (TS20, RNA in situ) PMID:18561907
- Alk: (TS24, RNA in situ) PMID:29031500
- Alx1: (TS23, immunohistochemistry) PMID:29031500; (TS26, immunohistochemistry) PMID:29031500; 1 more
- Apc2 (APC regulator of WNT signaling pathway 2): (TS23, RNA in situ) PMID:15018807
- Arhgef3: (TS23, RNA in situ) PMID:16632597
- Arnt2: (TS22, RNA in situ) PMID:29031500; (TS24, RNA in situ) PMID:29031500; 1 more
- Ascl1: (TS22, RNA in situ) PMID:29031500; (TS23, RNA in situ) PMID:16632597; 4 more
- Atcay: (TS24, RNA in situ) PMID:14556008
- Atoh1: (TS24, RNA in situ) PMID:29031500
- Atp8a1: (TS25, RNA in situ) PMID:11015572; (TS28, RNA in situ) PMID:11015572
- Atp9b: (TS25, RNA in situ) PMID:11015572
- Bmal1: (TS24, RNA in situ) PMID:29031500; (TS22, RNA in situ) PMID:29031500
- Bmp7 (bone morphogenetic protein 7): (TS22, RNA in situ) PMID:29031500
- Cacna1c (calcium channel, voltage-dependent, L type, alpha 1C subunit): (TS21, immunohistochemistry) PMID:39375515; (TS22, immunohistochemistry) PMID:39375515
- Cadm1: (TS23, RNA in situ) PMID:16632597
- Calb1 (calbindin 1): (TS22, immunohistochemistry) PMID:1286620; (TS26, immunohistochemistry) PMID:29031500
- Calca (calcitonin/calcitonin-related polypeptide, alpha): (TS26, immunohistochemistry) PMID:29031500; (TS28, immunohistochemistry) PMID:9834195
- Capn5: (TS22, knock-in reporter) PMID:14749380
- Cartpt (CART prepropeptide): (TS23, RNA in situ) PMID:16632597; (TS27, RNA in situ) PMID:16632597; 1 more
- Casp3 (caspase 3): (TS24, immunohistochemistry) PMID:17355878; (TS25, immunohistochemistry) PMID:17355878; 2 more
- Ccn2: (TS26, immunohistochemistry) PMID:29031500; (TS24, RNA in situ) PMID:29031500; 4 more
- Cdh2: (TS23, immunohistochemistry) PMID:9240562; (TS23, RNA in situ) PMID:16632597
- Cdh6: (TS21, RNA in situ) PMID:9675053
- Celsr2: (TS24, RNA in situ) PMID:29031500; (TS22, RNA in situ) PMID:29031500
- Celsr3: (TS21, RNA in situ) PMID:29031500; (TS22, RNA in situ) PMID:29031500; 1 more
- Chat: (TS26, immunohistochemistry) PMID:29031500
- Chd7 (chromodomain helicase DNA binding protein 7): (TS20, knock-in reporter) PMID:17334657; (TS20, RNA in situ) PMID:16207732
- Crmp1: (TS23, RNA in situ) PMID:16632597
- Cspg5: (TS22, RNA in situ) PMID:29031500
- Ctnnal1: (TS27, knock-in reporter) PMID:32258033
- Cux1: (TS26, immunohistochemistry) PMID:29031500; (TS23, immunohistochemistry) PMID:29031500
- Cux2: (TS22, RNA in situ) PMID:29031500; (TS21, RNA in situ) PMID:29031500; 1 more
- Cxcl1: (TS21, immunohistochemistry) PMID:11444905
- Cxcr4 (C-X-C motif chemokine receptor 4): (TS24, RNA in situ) PMID:29031500; (TS21, RNA in situ) PMID:29031500; 5 more
- Cyp26a1: (TS20, RNA in situ) PMID:18561907; (TS22, RNA in situ) PMID:18561907
- Cyp26b1: (TS20, RNA in situ) PMID:18561907; (TS22, RNA in situ) PMID:18561907
- Dcc: (TS21, immunohistochemistry) PMID:12798294
- Dcx: (TS23, RNA in situ) PMID:16632597
- Dll1: (TS21, RNA in situ) PMID:29031500; (TS24, RNA in situ) PMID:29031500; 2 more
- Dlx1: (TS23, RNA in situ) PMID:16632597; (TS22, RNA in situ) PMID:7590232; 1 more
- Dlx2: (TS20, RNA in situ) PMID:7590232; (TS19, RNA in situ) PMID:29031500; 4 more
- Dlx3: (TS22, RNA in situ) PMID:29031500
- Dlx5: (TS22, RNA in situ) PMID:29031500
- Dlx6: (TS22, RNA in situ) PMID:29031500
- Dpysl3: (TS23, RNA in situ) PMID:16632597; (TS23, RNA in situ) PMID:18565740; 3 more
- Dscam: (TS24, RNA in situ) PMID:9426258; (TS21, RNA in situ) PMID:9426258
- Ebf1: (TS20, immunohistochemistry) PMID:29031500; (TS26, immunohistochemistry) PMID:29031500; 1 more
- Ebf2: (TS20, immunohistochemistry) PMID:29031500; (TS26, immunohistochemistry) PMID:29031500; 1 more
- Ebf3: (TS20, immunohistochemistry) PMID:29031500; (TS24, RNA in situ) PMID:29031500; 3 more
- Ebf4: (TS24, RNA in situ) PMID:29031500; (TS22, RNA in situ) PMID:29031500
- Ednrb: (TS17, knock-in reporter) PMID:12812796; (TS21, RNA in situ) PMID:29031500; 8 more
- Efna5: (TS21, RNA in situ) PMID:29031500; (TS22, RNA in situ) PMID:29031500; 1 more
- Efnb3: (TS21, RNA in situ) PMID:29031500; (TS24, RNA in situ) PMID:29031500; 1 more
- Elavl2: (TS23, RNA in situ) PMID:16632597
- Elavl3: (TS26, immunohistochemistry) PMID:29031500; (TS20, immunohistochemistry) PMID:29031500; 2 more
- Elavl4: (TS23, immunohistochemistry) PMID:40701368; (TS23, immunohistochemistry) PMID:29031500; 3 more
- Emilin3: (TS22, RNA in situ) PMID:22334695; (TS20, RNA in situ) PMID:22334695; 1 more
- Eno2 (enolase 2, gamma neuronal): (TS25, immunohistochemistry) PMID:9834195
- Epha5: (TS22, RNA in situ) PMID:29031500; (TS24, RNA in situ) PMID:29031500
- Ephb2: (TS24, RNA in situ) PMID:29031500; (TS22, RNA in situ) PMID:29031500
- Erbb3: (TS24, RNA in situ) PMID:29031500; (TS21, RNA in situ) PMID:29031500; 2 more
- Etv1: (TS20, immunohistochemistry) PMID:29031500; (TS26, immunohistochemistry) PMID:29031500; 3 more
- Etv5: (TS22, RNA in situ) PMID:29031500; (TS24, RNA in situ) PMID:29031500; 1 more
- Fabp7: (TS21, immunohistochemistry) PMID:28280459; (TS26, immunohistochemistry) PMID:21068328; 1 more
- Fgf1: (TS23, immunohistochemistry) PMID:29031500
- Fgf13: (TS22, RNA in situ) PMID:29031500; (TS25, RNA in situ) PMID:8790420; 6 more
- Fgfr1: (TS26, immunohistochemistry) PMID:29031500; (TS23, immunohistochemistry) PMID:29031500; 1 more
- Flrt1: (TS22, RNA in situ) PMID:29031500
- Flrt2: (TS22, RNA in situ) PMID:29031500
- Foxd1: (TS23, immunohistochemistry) PMID:29031500; (TS21, RNA in situ) PMID:29031500; 4 more
- Foxd3: (TS21, RNA in situ) PMID:29031500; (TS19, RNA in situ) PMID:29031500; 1 more
- Foxj2: (TS21, RNA in situ) PMID:29031500; (TS24, RNA in situ) PMID:29031500; 1 more
- Foxj3: (TS24, RNA in situ) PMID:29031500
- Foxn2: (TS22, RNA in situ) PMID:29031500; (TS24, RNA in situ) PMID:29031500
- Foxn3: (TS24, RNA in situ) PMID:29031500
- Foxo1: (TS24, RNA in situ) PMID:29031500
- Foxo3: (TS24, RNA in situ) PMID:29031500
- Fzd3: (TS24, RNA in situ) PMID:29031500; (TS19, RNA in situ) PMID:29031500; 2 more
- Gap43: (TS21, immunohistochemistry) PMID:12106019; (TS19, RNA in situ) PMID:12106019; 9 more
- Gas1: (TS24, RNA in situ) PMID:29031500
- Gatad2a: (TS21, RNA in situ) PMID:29031500; (TS22, RNA in situ) PMID:29031500
- Gdf10: (TS20, immunohistochemistry) PMID:29031500; (TS24, RNA in situ) PMID:29031500; 3 more
- Gfap: (TS20, immunohistochemistry) PMID:22215812; (TS28, immunohistochemistry) PMID:9834195
- Gfra1: (TS23, RNA in situ) PMID:16632597; (TS28, immunohistochemistry) PMID:12668632; 6 more
- Gfra2: (TS21, RNA in situ) PMID:29031500; (TS27, immunohistochemistry) PMID:12668632; 3 more
- Glis2: (TS22, RNA in situ) PMID:29031500
- Gng2 (guanine nucleotide binding protein (G protein), gamma 2): (TS23, RNA in situ) PMID:16632597
- Gng3: (TS23, RNA in situ) PMID:16632597; (TS19, RNA in situ) PMID:16632597; 1 more
- H1f10 (H1.10 linker histone): (TS23, immunohistochemistry) PMID:28766996
- Hand1: (TS21, RNA in situ) PMID:7649392; (TS23, RNA in situ) PMID:7649392; 3 more
- Hand2: (TS22, knock-in reporter) PMID:38703044
- Hap1: (TS20, RNA in situ) PMID:10713390
- Hdx: (TS20, immunohistochemistry) PMID:29031500; (TS23, immunohistochemistry) PMID:29031500; 1 more
- Hlf: (TS24, RNA in situ) PMID:29031500
- Hmx1: (TS20, immunohistochemistry) PMID:29031500; (TS26, immunohistochemistry) PMID:29031500; 1 more
- Hmx2 (H6 homeobox 2): (TS22, RNA in situ) PMID:29031500; (TS24, RNA in situ) PMID:29031500; 1 more
- Hmx3: (TS23, RNA in situ) PMID:16632597; (TS24, RNA in situ) PMID:29031500
- Homez: (TS21, RNA in situ) PMID:29031500; (TS24, RNA in situ) PMID:29031500; 1 more
- Hoxa2: (TS22, RNA in situ) PMID:29031500; (TS24, RNA in situ) PMID:29031500
- Hoxa3: (TS23, immunohistochemistry) PMID:29031500; (TS26, immunohistochemistry) PMID:29031500
- Hoxa4: (TS22, RNA in situ) PMID:29031500
- Hoxa5: (TS22, RNA in situ) PMID:29031500
- Hoxb2: (TS21, RNA in situ) PMID:29031500; (TS19, RNA in situ) PMID:29031500; 2 more
- Hoxb3: (TS22, RNA in situ) PMID:29031500; (TS26, immunohistochemistry) PMID:29031500; 4 more
- Hoxb4: (TS21, RNA in situ) PMID:29031500; (TS22, RNA in situ) PMID:29031500; 1 more
- Hoxb5: (TS24, RNA in situ) PMID:29031500; (TS21, RNA in situ) PMID:29031500; 4 more
- Hoxb6: (TS22, RNA in situ) PMID:29031500; (TS24, RNA in situ) PMID:29031500
- Hoxb8: (TS24, RNA in situ) PMID:29031500; (TS22, RNA in situ) PMID:29031500
- Hoxc4: (TS20, immunohistochemistry) PMID:29031500; (TS23, immunohistochemistry) PMID:29031500; 1 more
- Hoxc5: (TS23, immunohistochemistry) PMID:29031500; (TS26, immunohistochemistry) PMID:29031500
- Hoxd1: (TS24, RNA in situ) PMID:29031500
- Hoxd3: (TS21, RNA in situ) PMID:29031500; (TS20, RNA in situ) PMID:7710686; 3 more
- Hoxd4: (TS19, RNA in situ) PMID:29031500; (TS21, RNA in situ) PMID:29031500; 3 more
- Htr2b: (TS22, RNA in situ) PMID:10627607; (TS23, RNA in situ) PMID:10627607; 1 more
- Igf1: (TS23, immunohistochemistry) PMID:29031500; (TS26, immunohistochemistry) PMID:29031500
- Inha: (TS20, immunohistochemistry) PMID:29031500; (TS26, immunohistochemistry) PMID:29031500; 1 more
- Inhba (inhibin beta-A): (TS23, immunohistochemistry) PMID:29031500; (TS26, immunohistochemistry) PMID:29031500
- Insl5: (TS24, RNA in situ) PMID:15226823
- Insr: (TS21, RNA in situ) PMID:29031500; (TS24, RNA in situ) PMID:29031500; 1 more
- Itga4: (TS21, RNA in situ) PMID:29031500; (TS22, RNA in situ) PMID:29031500; 1 more
- Itga6: (TS22, RNA in situ) PMID:29031500
- Itgb1: (TS25, immunohistochemistry) PMID:23608456
- Jag1: (TS22, RNA in situ) PMID:29031500
- Jarid2: (TS22, RNA in situ) PMID:29031500
- Jazf1: (TS24, RNA in situ) PMID:29031500
- Kcna1: (TS22, RNA in situ) PMID:9671659
- Kcnh2: (TS21, RNA in situ) PMID:14643686
- Klf6: (TS22, RNA in situ) PMID:29031500; (TS21, RNA in situ) PMID:29031500; 1 more
- Klf7: (TS22, RNA in situ) PMID:29031500; (TS21, RNA in situ) PMID:29031500; 5 more
- L1cam (L1 cell adhesion molecule): (TS22, RNA in situ) PMID:29031500; (TS19, RNA in situ) PMID:29031500; 5 more
- Lama1 (laminin, alpha 1): (TS23, immunohistochemistry) PMID:18418846
- Lbh: (TS19, RNA in situ) PMID:29031500
- Lgi4: (TS21, knock-in reporter) PMID:21068328
- Lrp11: (TS26, immunohistochemistry) PMID:29031500; (TS23, immunohistochemistry) PMID:29031500; 1 more
- Lrp5: (TS19, RNA in situ) PMID:29031500; (TS21, RNA in situ) PMID:29031500; 1 more
- Lrp8: (TS22, RNA in situ) PMID:29031500
- Ltk: (TS21, RNA in situ) PMID:29031500; (TS24, RNA in situ) PMID:29031500; 1 more
- Mab21l1: (TS23, RNA in situ) PMID:16632597
- Mapk10: (TS23, RNA in situ) PMID:16632597; (TS25, RNA in situ) PMID:8717339
- Mapt: (TS23, RNA in situ) PMID:16632597
- Mdk: (TS26, immunohistochemistry) PMID:29031500; (TS22, RNA in situ) PMID:29031500; 1 more
- Mef2c: (TS22, RNA in situ) PMID:29031500; (TS23, immunohistochemistry) PMID:29031500; 2 more
- Meis2: (TS19, RNA in situ) PMID:29031500; (TS22, RNA in situ) PMID:29031500; 5 more
- Mir23b: (TS20, RNA in situ) PMID:27471470
- Mir24-1: (TS20, RNA in situ) PMID:27471470
- Mir27b: (TS20, RNA in situ) PMID:27471470
- Mllt11: (TS24, RNA in situ) PMID:24839873; (TS21, RNA in situ) PMID:24839873; 1 more
- Ms4a3: (TS23, immunohistochemistry) PMID:15704002
- Musk: (TS22, RNA in situ) PMID:7624144
- Myc: (TS22, RNA in situ) PMID:29031500; (TS24, RNA in situ) PMID:29031500
- Mycn: (TS22, RNA in situ) PMID:29031500; (TS24, RNA in situ) PMID:29031500
- Myt1: (TS19, RNA in situ) PMID:29031500; (TS21, RNA in situ) PMID:29031500; 2 more
- Myt1l: (TS24, RNA in situ) PMID:29031500; (TS22, RNA in situ) PMID:29031500; 1 more
- Ncam1: (TS21, RNA in situ) PMID:7910552
- Nefm: (TS17, immunohistochemistry) PMID:14736747
- Neurod4: (TS23, immunohistochemistry) PMID:29031500; (TS20, immunohistochemistry) PMID:29031500; 1 more
- Ngfr: (TS24, RNA in situ) PMID:29031500; (TS19, RNA in situ) PMID:29031500; 2 more
- Nos1: (TS26, immunohistochemistry) PMID:29031500; (TS24, immunohistochemistry) PMID:15609086; 2 more
- Nos2: (TS20, immunohistochemistry) PMID:15609086; (TS24, immunohistochemistry) PMID:15609086; 2 more
- Nos3: (TS26, immunohistochemistry) PMID:15609086; (TS20, immunohistochemistry) PMID:15609086; 1 more
- Notch1: (TS21, RNA in situ) PMID:29031500; (TS19, RNA in situ) PMID:29031500; 3 more
- Notch2: (TS21, RNA in situ) PMID:29031500; (TS22, RNA in situ) PMID:29031500; 1 more
- Npy: (TS28, immunohistochemistry) PMID:9834195; (TS26, immunohistochemistry) PMID:29031500
- Nrcam: (TS22, RNA in situ) PMID:29031500; (TS19, RNA in situ) PMID:29031500; 2 more
- Nrg1 (neuregulin 1): (TS24, RNA in situ) PMID:29031500; (TS21, RNA in situ) PMID:29031500; 1 more
- Nrp1: (TS24, RNA in situ) PMID:29031500; (TS19, RNA in situ) PMID:29031500; 2 more
- Nrp2: (TS22, RNA in situ) PMID:29031500
- Nsg2 (neuron specific gene family member 2): (TS23, RNA in situ) PMID:16632597
- Ntn4: (TS24, RNA in situ) PMID:29031500
- Ntng1: (TS21, RNA in situ) PMID:29031500; (TS22, RNA in situ) PMID:29031500; 1 more
- Ntrk2: (TS22, RNA in situ) PMID:29031500
- Ntrk3 (neurotrophic tyrosine kinase, receptor, type 3): (TS23, RNA in situ) PMID:8223273; (TS25, RNA in situ) PMID:8223273; 2 more
- Onecut2: (TS22, RNA in situ) PMID:29031500; (TS24, RNA in situ) PMID:29031500; 4 more
- Patz1: (TS24, RNA in situ) PMID:29031500; (TS21, RNA in situ) PMID:29031500; 1 more
- Pax3: (TS20, immunohistochemistry) PMID:29031500
- Pbx2: (TS19, RNA in situ) PMID:29031500; (TS21, RNA in situ) PMID:29031500; 2 more
- Pbx3: (TS22, RNA in situ) PMID:29031500; (TS22, RNA in situ) PMID:16434237; 6 more
- Pcdha1: (TS23, RNA in situ) PMID:16632597
- Pcgf1: (TS21, RNA in situ) PMID:11287196
- Phf6 (PHD finger protein 6): (TS26, immunohistochemistry) PMID:17698420
- Phox2a: (TS17, immunohistochemistry) PMID:8922421; (TS21, RNA in situ) PMID:29031500; 7 more
- Phox2b: (TS17, RNA in situ) PMID:9374403; (TS22, RNA in situ) PMID:29031500; 8 more
- Pknox1 (Pbx/knotted 1 homeobox): (TS24, RNA in situ) PMID:29031500
- Plxna1: (TS23, RNA in situ) PMID:25839327
- Plxna2: (TS23, RNA in situ) PMID:25839327; (TS24, RNA in situ) PMID:29031500
- Plxna3: (TS24, RNA in situ) PMID:29031500; (TS21, RNA in situ) PMID:29031500; 2 more
- Plxna4: (TS24, RNA in situ) PMID:12591607; (TS23, RNA in situ) PMID:25839327; 1 more
- Plxnb1: (TS26, immunohistochemistry) PMID:29031500; (TS22, RNA in situ) PMID:29031500; 5 more
- Prph: (TS23, RNA in situ) PMID:16632597; (TS21, immunohistochemistry) PMID:9362461
- Ptch1: (TS19, RNA in situ) PMID:29031500; (TS22, RNA in situ) PMID:29031500; 1 more
- Ptprd: (TS22, RNA in situ) PMID:29031500
- Ptprm (protein tyrosine phosphatase receptor type M): (TS22, RNA in situ) PMID:29031500
- Ptprn (protein tyrosine phosphatase receptor type N): (TS22, RNA in situ) PMID:29031500
- Ptpro: (TS22, RNA in situ) PMID:29031500
- Ptprs: (TS22, RNA in situ) PMID:29031500
- Ptprz1: (TS22, RNA in situ) PMID:29031500; (TS24, RNA in situ) PMID:29031500; 1 more
- Rara: (TS20, RNA in situ) PMID:18561907; (TS21, RNA in situ) PMID:29031500; 3 more
- Rarb: (TS22, RNA in situ) PMID:18561907; (TS20, RNA in situ) PMID:18561907; 1 more
- Rarg: (TS20, RNA in situ) PMID:18561907; (TS24, RNA in situ) PMID:29031500; 3 more
- Ret: (TS23, RNA in situ) PMID:10564089; (TS23, RNA in situ) PMID:16632597; 16 more
- Rgma: (TS28, RNA in situ) PMID:16032658; (TS28, immunohistochemistry) PMID:16032658; 1 more
- Rgmb: (TS28, RNA in situ) PMID:16032658; (TS27, RNA in situ) PMID:16032658
- Rgs4: (TS21, RNA in situ) PMID:14627646; (TS17, RNA in situ) PMID:14627646; 1 more
- Runx1: (TS24, RNA in situ) PMID:29031500; (TS21, RNA in situ) PMID:29031500; 1 more
- Rxra: (TS19, RNA in situ) PMID:29031500; (TS20, RNA in situ) PMID:18561907; 4 more
- Rxrb: (TS22, RNA in situ) PMID:29031500; (TS22, RNA in situ) PMID:18561907; 3 more
- Rxrg: (TS19, RNA in situ) PMID:29031500; (TS20, RNA in situ) PMID:18561907; 3 more
- Satb1: (TS23, immunohistochemistry) PMID:29031500; (TS22, RNA in situ) PMID:29031500; 3 more
- Satb2: (TS23, immunohistochemistry) PMID:29031500; (TS20, immunohistochemistry) PMID:29031500; 2 more
- Scg3: (TS23, RNA in situ) PMID:16632597
- Sema3b: (TS24, RNA in situ) PMID:29031500; (TS22, RNA in situ) PMID:29031500
- Sema3c: (TS23, RNA in situ) PMID:25839327; (TS24, RNA in situ) PMID:29031500; 3 more
- Sema3d: (TS22, RNA in situ) PMID:29031500; (TS21, RNA in situ) PMID:29031500; 5 more
- Sema3e: (TS27, RNA in situ) PMID:25839327
- Sema4d: (TS24, RNA in situ) PMID:29031500
- Sema4f: (TS22, RNA in situ) PMID:29031500
- Sema4g: (TS22, RNA in situ) PMID:29031500
- Sema6a: (TS21, RNA in situ) PMID:29031500; (TS22, RNA in situ) PMID:29031500; 1 more
- Serpini1: (TS23, RNA in situ) PMID:16632597
- Slc17a5: (TS23, immunohistochemistry) PMID:16023578; (TS28, immunohistochemistry) PMID:16023578
- Slit1: (TS24, RNA in situ) PMID:29031500; (TS22, RNA in situ) PMID:29031500
- Slit2 (slit guidance ligand 2): (TS22, RNA in situ) PMID:29031500
- Slit3 (slit guidance ligand 3): (TS22, RNA in situ) PMID:29031500
- Slitrk1: (TS21, RNA in situ) PMID:29031500; (TS22, RNA in situ) PMID:29031500; 1 more
- Slitrk2: (TS22, RNA in situ) PMID:29031500
- Slitrk3: (TS26, immunohistochemistry) PMID:29031500; (TS22, RNA in situ) PMID:29031500; 1 more
- Slitrk5: (TS22, RNA in situ) PMID:29031500
- Slitrk6: (TS22, RNA in situ) PMID:29031500; (TS19, RNA in situ) PMID:14643680
- Sncg: (TS23, RNA in situ) PMID:16632597
- Sox10 (SRY (sex determining region Y)-box 10): (TS25, immunohistochemistry) PMID:23608456; (TS24, RNA in situ) PMID:29031500; 16 more
- Sox11: (TS20, immunohistochemistry) PMID:29031500; (TS23, immunohistochemistry) PMID:29031500; 2 more
- Sox2: (TS19, RNA in situ) PMID:16632597; (TS19, RNA in situ) PMID:29031500; 8 more
- Sox4: (TS26, immunohistochemistry) PMID:29031500; (TS20, immunohistochemistry) PMID:29031500; 4 more
- Sox5: (TS20, immunohistochemistry) PMID:29031500; (TS23, immunohistochemistry) PMID:29031500; 5 more
- Sox6: (TS24, immunohistochemistry) PMID:29031500; (TS19, immunohistochemistry) PMID:29031500; 2 more
- Sox8: (TS22, knock-in reporter) PMID:11564878; (TS21, RNA in situ) PMID:29031500; 4 more
- Sox9: (TS23, immunohistochemistry) PMID:29031500; (TS26, immunohistochemistry) PMID:29031500; 1 more
- Stmn2: (TS25, RNA in situ) PMID:8221886; (TS23, RNA in situ) PMID:16632597
- Stmn3: (TS23, RNA in situ) PMID:16632597
- Syp: (TS23, immunohistochemistry) PMID:9303529
- Syt11: (TS23, RNA in situ) PMID:16632597
- Tagln3: (TS23, RNA in situ) PMID:16632597
- Tbx2 (T-box 2): (TS21, RNA in situ) PMID:29031500; (TS19, RNA in situ) PMID:29031500
- Tbx20: (TS24, RNA in situ) PMID:29031500; (TS22, RNA in situ) PMID:29031500; 2 more
- Tbx3: (TS26, immunohistochemistry) PMID:29031500; (TS19, RNA in situ) PMID:29031500; 6 more
- Tcf12: (TS24, RNA in situ) PMID:29031500; (TS22, RNA in situ) PMID:29031500
- Tcf21: (TS22, RNA in situ) PMID:29031500; (TS24, RNA in situ) PMID:29031500
- Tcf25: (TS22, RNA in situ) PMID:29031500; (TS24, RNA in situ) PMID:29031500; 2 more
- Tcf4: (TS21, RNA in situ) PMID:29031500; (TS22, RNA in situ) PMID:29031500; 2 more
- Tcf7l2: (TS24, RNA in situ) PMID:29031500
- Tgfb2: (TS20, immunohistochemistry) PMID:29031500; (TS23, immunohistochemistry) PMID:29031500; 4 more
- Tgfbr1: (TS23, immunohistochemistry) PMID:29031500; (TS26, immunohistochemistry) PMID:29031500; 1 more
- Tgfbr2: (TS23, immunohistochemistry) PMID:29031500; (TS26, immunohistochemistry) PMID:29031500
- Th: (TS26, immunohistochemistry) PMID:29031500
- Tlx2: (TS24, RNA in situ) PMID:29031500; (TS19, RNA in situ) PMID:29031500; 2 more
- Tlx3: (TS21, RNA in situ) PMID:29031500; (TS23, immunohistochemistry) PMID:29031500; 4 more
- Tmeff2: (TS23, RNA in situ) PMID:16632597
- Tph2: (TS20, RNA in situ) PMID:17182745
- Tshz1: (TS24, RNA in situ) PMID:29031500; (TS21, RNA in situ) PMID:29031500; 2 more
- Tshz3: (TS26, immunohistochemistry) PMID:29031500; (TS23, immunohistochemistry) PMID:29031500
- Tub: (TS23, RNA in situ) PMID:9700199; (TS20, RNA in situ) PMID:9700199
- Tubb3: (TS23, RNA in situ) PMID:16632597; (TS17, immunohistochemistry) PMID:21068328; 16 more
- Uchl1 (ubiquitin carboxy-terminal hydrolase L1): (TS25, immunohistochemistry) PMID:17355878; (TS20, immunohistochemistry) PMID:22215812; 15 more
- Unc5d: (TS22, RNA in situ) PMID:29031500; (TS21, RNA in situ) PMID:29031500; 1 more
- Vip: (TS24, immunohistochemistry) PMID:15609086; (TS26, immunohistochemistry) PMID:29031500; 3 more
- Zeb1: (TS26, immunohistochemistry) PMID:29031500; (TS23, immunohistochemistry) PMID:29031500
- Zeb2: (TS21, RNA in situ) PMID:29031500; (TS19, RNA in situ) PMID:29031500; 3 more
- Zfhx2: (TS22, RNA in situ) PMID:29031500; (TS24, RNA in situ) PMID:29031500; 1 more
- Zfhx4: (TS22, RNA in situ) PMID:29031500; (TS26, immunohistochemistry) PMID:29031500; 5 more
- Zfp113: (TS22, RNA in situ) PMID:29031500
- Zfp184: (TS22, RNA in situ) PMID:29031500
- Zfp24: (TS21, RNA in situ) PMID:29031500; (TS24, RNA in situ) PMID:29031500; 1 more
- Zfp462: (TS22, RNA in situ) PMID:29031500
- Zfp647: (TS22, RNA in situ) PMID:29031500
- Zfp689: (TS22, RNA in situ) PMID:29031500
- Zfp7: (TS22, RNA in situ) PMID:29031500
- Zhx3: (TS22, RNA in situ) PMID:29031500
- Zik1: (TS22, RNA in situ) PMID:29031500
- Zkscan1: (TS24, RNA in situ) PMID:29031500

Further genes annotated to more specific terms (26):
- Dpysl2 (dihydropyrimidinase-like 2)
- Oprm1 (opioid receptor, mu 1)
- S100b (S100 protein, beta polypeptide, neural)
- Chrna3 (cholinergic receptor, nicotinic, alpha polypeptide 3)
- Slc1a4 (solute carrier family 1 (glutamate/neutral amino acid transporter), member 4)
- Dst (dystonin)
- Pde2a (phosphodiesterase 2A, cGMP-stimulated)
- Kif26a (kinesin family member 26A)
- Akt1 (Akt serine/threonine kinase 1)
- Chrna4 (cholinergic receptor, nicotinic, alpha polypeptide 4)
- Pcp4 (Purkinje cell protein 4)
- Hint1 (histidine triad nucleotide binding protein 1)
- Gfra4 (glial cell line derived neurotrophic factor family receptor alpha 4)
- Kit (Kit proto-oncogene receptor tyrosine kinase)
- Mapk3 (mitogen-activated protein kinase 3)
- Map2 (microtubule-associated protein 2)
- Wnk1 (WNK lysine deficient protein kinase 1)
- Atp9a (ATPase, class II, type 9A)
- Chrnb2 (cholinergic receptor nicotinic beta 2 subunit)
- Chrnb4 (cholinergic receptor, nicotinic, beta polypeptide 4)
- Mapk1 (mitogen-activated protein kinase 1)
- Chrna7 (cholinergic receptor, nicotinic, alpha polypeptide 7)
- Gtf2ird1 (general transcription factor II I repeat domain-containing 1)
- Slc18a3 (solute carrier family 18 (vesicular monoamine), member 3)
- Rpsa (ribosomal protein SA)
- Slc25a27 (solute carrier family 25, member 27)

Structure: enteric nervous system
Identifier: EMAPA:26922
Parent terms: part of peripheral nervous system
Child terms with annotated genes: enteric ganglion (19); intrinsic nerve plexus (47); enteric nerve (1)
